autosomal recessive nonsyndromic deafness 124
Rattus norvegicus, Rat Genome Database disease ontology annotations

An autosomal recessive nonsyndromic deafness characterized by congenital progressive sensorineural hearing loss that has material basis in homozygous or compound heterozygous mutation in the PKHD1L1 gene on chromosome 8q23.

Identifier: DOID:0070676
Synonyms: autosomal recessive deafness 124; AUTOSOMAL RECESSIVE NONSYNDROMIC HEARING LOSS 124; DFNB124; PKHD1L1-RELATED DISORDER
Parent terms: is a autosomal recessive nonsyndromic deafness
Evidence codes: ISO sequence orthology

Genes annotated directly (1):
- Pkhd1l1 (PKHD1 like 1): ISO from OMIM; ISO from ClinVar PMID:25741868
